# MP_RETROLENTAL_BLOOD

Organism: Mus musculus
Source: MSigDB 2026.2.Mm, Mammalian Phenotype Ontology

presence of blood behind the lens

Members (9):
- Adcy9 (adenylate cyclase 9)
- Camsap3 (calmodulin regulated spectrin-associated protein family, member 3)
- Col4a2 (collagen, type IV, alpha 2)
- Crim1 (cysteine rich transmembrane BMP regulator 1)
- Cyp11a1 (cytochrome P450, family 11, subfamily a, polypeptide 1)
- Ehbp1l1 (EH domain binding protein 1-like 1)
- Npat (nuclear protein in the AT region)
- Rala (Ras like proto-oncogene A)
- Slc5a7 (solute carrier family 5 (choline transporter), member 7)

Exact source: MP:0014087
